microRNA set: regulation of organelle assembly
Species: Mus musculus
Database: miEAA, miRPathDB GO Biological process mature

microRNAs (5):
- mmu-miR-1932
- mmu-miR-1a-3p
- mmu-miR-206-3p
- mmu-miR-222-3p
- mmu-miR-450a-5p
